15205470-Table4
Homo sapiens, Harmonizome dataset GeneSigDB Published Gene Signatures

Study: PMID:15205470
Link: http://genesigdb.org/genesigdb/signaturedetail.jsp?signatureId=15205470-Table4
Set type: PubMedID
Association: gene-PubMedID associations by PubMedID of publication reporting gene signature
Measurement: association by data aggregation

Genes (23):
CXCL8, CTSD, HOXA9, SQSTM1, LTC4S, CLEC11A, PPIF, CAT, FAH, SRGN, ZYX, LEPR, AZU1, MCL1, CD33, CFD, CLEC2B, LYN, ATP6V0C, CST3, STOM, KCTD7, NFKBIA
